Disease: Adult Meningioma
Species: Homo sapiens
Database: DisGeNET, all sources
UMLS: C0278877
Class: Neoplastic Process

Score 0.1 to 0.3 (4):
NF2, PGR, TP53, EPB41L3

Score below 0.1, mostly text-mined (401):
VEGFA, SST, TERT, CDKN2A, MIB1, MKI67, CTNNB1, CTSB, ESR1, MMP9, STAT3, LOC110806263, AKT1, CASP3, GSTT1, MB, MIA2, MTHFR, SMARCB1, SMARCE1, SSTR2, BAP1, ATM, CASP8, EGF,
EGFR, MEN1, MMP2, MTRR, PDGFB, MAPK1, MAPK3, PTGS2, PTPRJ, TIMP1, TIMP2, ACKR3, NDRG2, ACTB, AHR, APC, AQP1, AQP4, CCK, CCND2, CTAG1B, DNMT1, EIF4A2, EPHB2, ERBB2,
ETV6, FOXM1, FOS, GSTM1, GSTP1, HOXA9, HTC2, IGF2, IL1B, IL6, LEPR, MDM2, KMT2A, MUC1, MYCN, PIK3CA, PIK3CB, PIK3CD, PIK3CG, PLAU, PLG, PTGDS, CCL2, CXCL12, SPARC,
SPP1, TAT, TGFB1, TOP2A, TP73, UBE2D1, XRCC1, YWHAZ, CXCR4, MLLT10, NHERF1, CXCR6, HPGDS, CD274, SUFU, CD276, ARHGAP24, MINDY4, TRAF7, TCHP, CTAG1A, MIR200A, MIR219A1, MIR224, H3P10,
NAT2, ABCA2, ADCYAP1R1, AP1B1, AP2B1, AGTR2, ALDH1A3, ALOX5, ANG, ANPEP, KLK3, FAS, AQP5, AREG, ARNT, ATP5F1B, BCL2, BCL6, BCR, BMP4, BRCA1, BRCA2, BSG, CAPN5, CA9,
RUNX3, CCNB1, CD9, CD34, CD44, CD68, CD70, CDK1, CDH1, CDKN1C, CDKN2B, CDKN2C, CENPF, CETN2, CETN3, CFL1, CKS2, CCR6, CMM, CNR1, KLF6, CPA1, CSF3, CST3, CSTB,
CCN2, CTLA4, CTSL, CX3CR1, CXADR, CYC1, CYP1A1, CYP1B1, CYP2D6, CYP19A1, DAB2, DCC, DCT, DCX, GADD45A, DEFA5, DHCR24, DRD1, DUSP2, DVL3, EDN1, EIF4A1, EIF4E, EIF4G1, ELAVL1,
ELAVL4, EPB41, EPHA1, EPO, ERCC2, ERCC4, ETFA, FASN, FCER1G, FGF2, FGFR1, FGFR3, FOLR1, MTOR, GAPDH, GFAP, GH1, GNRH1, GOT2, GPX1, GRB2, NR3C1, GSTM3, HLA-A, HLA-DQB1,
HLA-DRB1, HNRNPC, HOXA@, HOXA3, HOXA7, HOXD@, HPRT1, HES1, HSF1, TNC, IFNA2, IFNB1, IGF1, IGF1R, IGFBP7, INS, JAK1, KDR, KIF11, KRAS, STMN1, LEP, LGALS1, LGALS3, CYP4F3,
SMAD1, SMAD4, MDK, MDM4, MEIS1, MGMT, MIF, MLH1, ABCC1, MSH2, MSH3, MT-CO1, MT-CO2, MTR, MUTYH, MYC, NBN, NF1, NFKB1, NME1, NOS1, ODC1, OGN, OPHN1, PAX5,
PCNA, ABCB1, PLA2G1B, PLAUR, POLD1, PON1, PPARA, PPID, PTPA, PRELP, PRKCD, PRLR, PROP1, PTBP1, PTCH1, PTEN, PTGER4, PTGS1, PTK2, PTX3, RAC1, RANBP2, RB1, S100A1, S100B,
SET, SFRP1, SGK1, PMEL, SMO, FSCN1, SOAT1, SOD3, SP100, ZEB1, TCF12, TCN2, TGFB3, TGM2, THBS1, TIMP3, TJP1, TLR4, TNF, TRP-AGG2-6, TXNRD1, UBE2I, VDAC2, VDR, VHL,
VIM, TRPV1, WRN, WT1, XDH, XRCC3, PRDM2, MAFK, PSCA, TCL1A, ARID1A, TAGLN2, RASAL1, PPM1D, LGR5, PSMG1, TNKS, IL18R1, PROM1, AIP, LARGE1, SRSF11, KLF4, CD163, EEF1E1,
AKAP12, HNRNPDL, TSPAN2, PPIF, EBI3, ZNF197, DLC1, YAP1, TXNIP, OGA, NES, RALBP1, UBE2C, CORO1A, RASSF1, CHEK2, SYNM, RPL13A, SRRM2, TSPAN12, SNHG1, CADM1, EGFL6, TIPARP, RBMS3,
TMEM97, BICRA, KCNIP3, ATRAID, LAMTOR1, SMG8, MEG3, NDC1, DIABLO, PNO1, ADAMTSL3, TXNDC16, CXCL16, TRPV4, LRRC4, VSIR, PDLIM2, NDRG4, WNK2, HMGN5, RHBDF2, ARMC5, KCNH6, SESN2, BRIP1,
DOT1L, MAK16, NEK9, MTDH, AZIN2, PRAP1, TPPP2, RBM45, PLB1, CDC50B, IDO2, TUBB, C10orf53, GADL1, MIR145, MIR190A, MIR205, MIR21, MIR29C, MIR34A, MIR335, H3P12, PGR-AS1, MTCO2P12, MNS16A,
H3P47
